# negative regulation of skeletal muscle tissue development (GO:0048642)

Organism: Danio rerio
Source: FishEnrichr library GO Biological Process GeneRIF Predicted zscore
Set type: genes predicted for the term from their co-expression with genes already linked to it

Genes (84):
- nkx2.7 (NK2 transcription factor related 7)
- selenoh (selenoprotein H)
- chrd (chordin)
- sulf1 (sulfatase 1)
- pitx3 (paired-like homeodomain 3)
- nphs1 (NPHS1 adhesion molecule, nephrin)
- snai1b (snail family zinc finger 1b)
- ripply1 (ripply transcriptional repressor 1)
- hoxd4a (homeobox D4a)
- srgap2 (SLIT-ROBO Rho GTPase activating protein 2)
- hes6 (hes family bHLH transcription factor 6)
- fzd7a (frizzled class receptor 7a)
- meox1 (mesenchyme homeobox 1)
- qkia (QKI, KH domain containing, RNA binding a)
- dpy30 (dpy-30 histone methyltransferase complex regulatory subunit)
- greb1 (growth regulating estrogen receptor binding 1)
- shha (sonic hedgehog signaling molecule a)
- selenon (selenoprotein N)
- pax3a (paired box 3a)
- smo (smoothened, frizzled class receptor)
- rps19 (ribosomal protein S19)
- neurog1 (neurogenin 1)
- olig4 (oligodendrocyte transcription factor 4)
- lef1 (lymphoid enhancer binding factor 1)
- mespaa (mesoderm posterior aa)
- tbx16l (T-box transcription factor 16, like)
- ndr2 (nodal-related 2)
- cyp26c1 (cytochrome P450 family 26 subfamily C member 1)
- asic4b (acid sensing ion channel subunit family member 4b)
- ccndx (cyclin Dx)
- dla (deltaA)
- musk (muscle, skeletal, receptor tyrosine kinase)
- pax3b (paired box 3b)
- scube1 (signal peptide, CUB domain, EGF-like 1)
- smad1 (SMAD family member 1)
- hoxb1a (homeobox B1a)
- rpl36 (ribosomal protein L36)
- alcamb (activated leukocyte cell adhesion molecule b)
- her1 (hairy-related 1)
- mespba (mesoderm posterior ba)
- klf2a (KLF transcription factor 2a)
- znfl1 (zinc finger-like gene 1)
- efnb2b (ephrin B2b)
- robo4 (roundabout, axon guidance receptor, homolog 4 (Drosophila))
- gar1 (GAR1 ribonucleoprotein)
- nog1 (noggin 1)
- gbx2 (gastrulation brain homeobox 2)
- nop10 (NOP10 ribonucleoprotein homolog (yeast))
- smad9 (SMAD family member 9)
- sim1a (SIM bHLH transcription factor 1a)
- pax4 (paired box 4)
- ptmab (prothymosin alpha b)
- crabp2b (cellular retinoic acid binding protein 2, b)
- wnt3a (wingless-type MMTV integration site family, member 3A)
- efemp2a (EGF-like fibulin extracellular matrix protein 2a)
- pkd2 (polycystic kidney disease 2)
- kif7 (kinesin family member 7)
- cdkn1ca (cyclin dependent kinase inhibitor 1Ca)
- hspb1 (heat shock protein family B (small) member 1)
- rax (retina and anterior neural fold homeobox)
- rad51 (RAD51 recombinase)
- her8a (hairy-related 8a)
- dbx1b (developing brain homeobox 1b)
- nkx6-2 (NK6 homeobox 2)
- six1b (SIX homeobox 1b)
- fgfrl1b (fibroblast growth factor receptor like 1b)
- msgn1 (mesogenin 1)
- serpinh1b (serpin peptidase inhibitor, clade H (heat shock protein 47), member 1b)
- cdx1a (caudal type homeobox 1a)
- draxina (dorsal inhibitory axon guidance protein a)
- fgf8a (fibroblast growth factor 8a)
- otx2a (orthodenticle homeobox 2a)
- smad7 (SMAD family member 7)
- dld (deltaD)
- fbxo5 (F-box protein 5)
- cdx4 (caudal type homeobox 4)
- nes (nestin)
- abrab (actin binding Rho activating protein b)
- mul2 (mitochondrial E3 ubiquitin protein ligase 2)
- her2 (hairy-related 2)
- myf5 (myogenic factor 5)
- galr2b (galanin receptor 2b)
- hes3 (hes family bHLH transcription factor 3)
- foxc1a (forkhead box C1a)
